# positive regulation of anaphase-promoting complex-dependent catabolic process

Organism: Homo sapiens
Source: Gene Ontology annotations
Aspect: biological process
Evidence codes: IBA biological aspect of ancestor; IDA direct assay

Any process that activates or increases the frequency, rate or extent of anaphase-promoting complex-dependent catabolic process.

Genes annotated directly (4):
- CDC20 (cell division cycle 20): involved in, IBA
- AKT1 (AKT serine/threonine kinase 1): involved in, IDA PMID:29343641
- CDC20B (cell division cycle 20B): involved in, IBA
- FZR1 (fizzy and cell division cycle 20 related 1): involved in, IBA

Identifier: GO:1905786
Parent terms: is a positive regulation of proteasomal ubiquitin-dependent protein catabolic process; is a regulation of anaphase-promoting complex-dependent catabolic process
Regulates: positively regulates anaphase-promoting complex-dependent catabolic process
